Organism: Mus musculus
Source: Gene Ontology annotations
Aspect: molecular function
Evidence codes: IBA biological aspect of ancestor; IDA direct assay; IEA electronic annotation; ISO sequence orthology; ISS sequence or structural similarity

Genes annotated directly (1):
- Gart (phosphoribosylglycinamide formyltransferase): enables, IDA (part of 'de novo' AMP biosynthetic process; occurs in cytosol) PMID:8299947; IDA (part of GMP biosynthetic process; occurs in cytosol) PMID:8299947; IDA (part of 'de novo' IMP biosynthetic process; occurs in cytosol) PMID:8299947; IDA (part of 'de novo' XMP biosynthetic process; occurs in cytosol) PMID:8299947; 4 more

GO term: phosphoribosylamine-glycine ligase activity
Catalysis of the reaction: 5-phospho-D-ribosylamine + ATP + glycine = N(1)-(5-phospho-D-ribosyl)glycinamide + ADP + 2 H+ + phosphate.
Identifier: GO:0004637
Parent terms: is a ligase activity, forming carbon-nitrogen bonds
